Organism: Homo sapiens
Source: DisGeNET, all sources
Class: Mental or Behavioral Dysfunction

Score below 0.1, mostly text-mined (8):
- ABL1 (ABL proto-oncogene 1, non-receptor tyrosine kinase)
- EVPL (envoplakin)
- HIF1A (hypoxia inducible factor 1 subunit alpha)
- PIM1 (Pim-1 proto-oncogene, serine/threonine kinase)
- PPARG (peroxisome proliferator activated receptor gamma)
- PTGDS (prostaglandin D2 synthase)
- LONP1 (lon peptidase 1, mitochondrial)
- HPGDS (hematopoietic prostaglandin D synthase)

Disease: Indolence
UMLS: C1845247
